DrugBank Drug Targets
Organism: Homo sapiens
Source: Harmonizome
Sets of proteins targeted by drugs by manual literature curation

## Oxyphenonium
Genes: CHRM1

## MK-8931
Genes: BACE1

## AZD3409
Genes: FNTA, FNTB

## Diflorasone
The 16beta-analogue of flumethasone. It is used as the 17,21-diacetate as a topical anti-inflammatory and antipruritic in the treatment of various skin disorders. (Chemical Entities of Biological Interest Ontology, CHEBI_59750)
Genes: NR3C1

## Isocitric Acid
A tricarboxylic acid that is propan-1-ol with a hydrogen at each of the 3 carbon positions substituted with a carboxy group. (Chemical Entities of Biological Interest Ontology, CHEBI_30887)
Genes: ACO2, IDH1, IDH2

## TNX-901
Genes: FCER1A

## Tetrahydrobiopterin
Genes: NOS3, PAH, PTGS2, TH, TPH1

## Isatin
The 2,3-diketo derivative of indole. (Chemical Entities of Biological Interest Ontology, CHEBI_27539)
Genes: MAOB

## Zaleplon
A pyrazolo[1,5-a]pyrimidine having a nitrile group at position 3 and a 3-(N-ethylacetamido)phenyl substituent at the 7-position. (Chemical Entities of Biological Interest Ontology, CHEBI_10102)
Genes: AOX1, CYP3A5, CYP3A7, GABRA1, TSPO

## Lapatinib
Genes: EGFR, ERBB2, TAP1

## LErafAON
Genes: RAF1

## Myricetin
A hexahydroxyflavone that is flavone substituted by hydroxy groups at positions 3, 3', 4', 5, 5' and 7. It has been isolated from the leaves of Myrica rubra and other plants. (Chemical Entities of Biological Interest Ontology, CHEBI_18152)
Genes: ABCC1, PIK3CG

## 4-Carboxy-5-(1-Pentyl)Hexylsulfanyl-1,2,3-Triazole
Genes: HAO1

## 2-(3,5-DIMETHYLPHENYL)-1,3-BENZOXAZOLE
Genes: TTR

## Butyrylthiocholine
Genes: BCHE

## Nitisinone
Genes: HPD

## 4-Iodobenzo[B]Thiophene-2-Carboxamidine
Genes: F2, PLAU, PRSS1

## Ocriplasmin
Genes: A2M, FN1, SERPINF2

## Elaidoylamide
Genes: PLA2G2A

## FR117016
Genes: ADA

## Huperaine A
Genes: ACHE

## Linagliptin
Genes: DPP4

## Drostanolone
Genes: AR, CYP19A1, SHBG

## Sulfadiazine
A sulfonamide consisting of pyrimidine with a 4-aminobenzenesulfonamido group at the 2-position. (Chemical Entities of Biological Interest Ontology, CHEBI_9328)
Genes: CYP2C8, CYP2C9, CYP2E1, CYP3A4

## 4-(1,3-BENZOXAZOL-2-YL)-2,6-DIMETHYLPHENOL
Genes: TTR

## 6,7-Dicarboxyl-1,2,3,4,5,8-Hexamethylhemin
Genes: MB

## SF1126
Genes: MTOR, PIK3R1, PIK3R2, PIK3R3, PRKDC

## Azimilide
An imidazolidine-2,4-dione that has formula C23H28ClN5O3. (Chemical Entities of Biological Interest Ontology, CHEBI_34545)
Genes: CYP1A1, KCNE1, KCNH2, KCNQ1

## Bitolterol
Genes: ADRB2

## Mirabegron
Genes: ADRB3, BCHE, ORM1, SLCO1A2

